Gene list: distal germline variant WBPhenotype:0000288
Species: Caenorhabditis elegans
Database: WormEnrichr library Phenotypes WormBase 2018
Set type: genes associated with a phenotype

Genes (16):
cye-1, evl-16, evl-17, evl-18, evl-19, evl-20, evl-21, evl-24, evl-3, evl-9, goa-1, gpa-16, gpr-1, gpr-2, lin-5, Y53F4B.40
